# double-strand break repair via break-induced replication

Organism: Caenorhabditis elegans
Source: Gene Ontology annotations
Aspect: biological process
Evidence codes: IBA biological aspect of ancestor; IEA electronic annotation

The error-free repair of a double-strand break in DNA in which the centromere-proximal end of a broken chromosome searches for a homologous region in an intact chromosome. DNA synthesis initiates from the 3' end of the invading DNA strand, using the intact chromosome as the template, and progresses to the end of the chromosome.

Genes annotated directly (2):
- eme-1 (Crossover junction endonuclease MUS81;ERCC4 domain-containing protein): involved in, IBA; IEA
- mus-81 (Crossover junction endonuclease MUS81): involved in, IBA; IEA

Genes annotated directly: involved in, IBA (9):
- evl-18 (Cell division control protein 45 homolog)
- mcm-2 (DNA replication licensing factor MCM2)
- mcm-3 (DNA replication licensing factor MCM3)
- mcm-4 (DNA replication licensing factor mcm-4)
- mcm-5 (DNA replication licensing factor mcm-5)
- mcm-6 (DNA replication licensing factor mcm-6)
- mcm-7 (DNA replication licensing factor MCM7)
- psf-2 (putative DNA replication complex GINS protein PSF2)
- sld-5 (DNA replication complex GINS protein SLD5;DNA replication complex GINS protein SLD5 C-terminal domain-containing protein)

Identifier: GO:0000727
Parent terms: is a double-strand break repair via homologous recombination
